ENDORIBONUCLEASE COMPLEX
Homo sapiens, Enrichr library COMPARTMENTS Curated 2025

Set type: proteins located in a subcellular compartment
Resource: https://compartments.jensenlab.org/Search

Genes (31):
AGO1 AGO2 AGO3 AGO4 COLEC12 DGCR8 DHX9 DICER1 DROSHA ERN1 HSD17B10 NLRP2B POP5 POP7 PRKRA PRORP PYDC1 RPP14 RPP21 RPP25 RPP25L RPP30 RPP38 RPP40 SND1
TARBP2 TRMT10C TSEN2 TSEN54 TSNAX WDR18
